Organism: Homo sapiens
Source: Harmonizome dataset Pathway Commons Protein-Protein Interactions
Set type: interacting protein
Association: protein-protein associations from low-throughput or high-throughput protein-protein interaction data
Measurement: association by data aggregation

Genes (483):
ACADM, ACOT9, ACTL6A, ADH5, ADNP, AGBL1, AIFM1, AIMP1, AIMP2, AKAP1, AKAP8, ALYREF, AMY1A, ANXA2, APPL1, ARID4A, ARID4B, ARID5B, ASPH, ATAD3A, ATP5F1C, ATP5F1D, ATP5PB, ATP5PD, BBX,
BCAS2, BCL11A, BCL11B, BEND3, BRMS1, BRMS1L, BYSL, C1QBP, CAPRIN1, CAVIN1, CAVIN3, CCAR1, CCDC86, CCT2, CCT3, CCT4, CCT5, CCT6A, CCT7, CCT8, CDC42, CDC5L, CDK2, CDK2AP2, CDYL,
CHCHD1, CHD3, CHD4, CHLSN, CIAO1, CIRBP, CKAP4, CPSF1, CPSF2, CPSF6, CPSF7, CPT1A, CSDE1, CSNK2A1, CSNK2B, CSTF3, CTBP1, DAP3, DARS1, DAZAP1, DDOST, DDRGK1, DDX1, DDX17, DDX18,
DDX21, DDX23, DDX27, DDX3X, DDX47, DDX5, DDX50, DDX54, DDX56, DDX6, DHX15, DHX16, DHX9, DKC1, DNAJA1, DNTTIP1, DPY30, DRG1, EEF1B2, EEF1D, EEF1G, EFTUD2, EHMT2, EIF2S1, EIF2S3,
EIF3A, EIF3B, EIF3C, EIF3D, EIF3E, EIF3F, EIF3G, EIF3H, EIF3I, EIF3K, EIF3L, EIF3M, EIF4B, EIF4G1, EIF4H, ELAVL1, EMG1, EMSY, EPRS1, ESD, ESF1, EWSR1, EXOSC4, EXOSC5, EXOSC6,
FAM120A, FAR1, FASTKD2, FBL, FGFBP1, FUBP1, FUBP3, FUS, FXR1, G3BP1, G3BP2, GATAD1, GATAD2A, GATAD2B, GEMIN5, GNL3, GRWD1, GSE1, GTF2I, GTF3C1, H1-1, H1-10, H1-5, H4C6, HACD3,
HADHA, HADHB, HDAC1, HDAC2, HDIP1, HDLBP, HMG20A, HMG20B, HNRNPA0, HNRNPA1, HNRNPA2B1, HNRNPA3, HNRNPAB, HNRNPC, HNRNPD, HNRNPDL, HNRNPF, HNRNPH1, HNRNPK, HNRNPL, HNRNPM, HNRNPR, HNRNPU, HNRNPUL2, HSD17B4,
HSPA1B, HSPA8, HSPA9, IARS1, IDH2, IFI16, IGF2BP2, IGF2BP3, IGHA1, IGHA2, IKZF1, IKZF2, ILF2, ILF3, IMP3, IMPDH2, ING1, ING2, IPO5, IQGAP1, KARS1, KCTD12, KDM1A, KDM5A, KHDRBS1,
KHSRP, KPNA1, KPNA2, KPNA3, KPNA4, KPNA6, KPNB1, LARP1, LARP4, LARS1, LRPPRC, LRRC59, MARK2, MARS1, MATR3, MBD2, MBD3, MCM3, MCM5, ME2, MICU1, MIDEAS, MIER1, MIER2, MIER3,
MOGS, MRFAP1L1, MRM1, MRPL12, MRPL48, MRPL9, MRPS14, MRPS16, MRPS18B, MRPS2, MRPS27, MRPS28, MRPS31, MRPS34, MRPS35, MRPS7, MRPS9, MTA1, MTA2, MTA3, MTDH, MTFMT, MTREX, MYBBP1A, NARS1,
NAT10, NCAPD3, NELFE, NOA1, NOC3L, NOLC1, NONO, NOP14, NOP16, NOP53, NOP56, NOP9, NPM1, NSUN2, NUCLEOLIN, NUDT21, PABPC1, PABPN1, PCBP1, PES1, PFDN2, PFDN5, PFDN6, PHF12, PHF21A,
PHF5A, PKP3, PLK1, PLRG1, PNPLA6, POLA1, POLD1, POLR1A, POLR1C, POLR1G, POLR2A, POLR2B, POLR2C, POLR2E, POLR2I, POP1, PPP1CA, PPP1R10, PRKDC, PRMT1, PRPF19, PRPF3, PRPF4, PRPF6, PRPF8,
PRRC2C, PTCD3, PTRH2, PUS1, PWWP2A, PYCR3, QARS, RARS1, RB1, RBBP4, RBBP7, RBM14, RBM17, RBM26, RBM3, RBM39, RBM42, RBMX, RCOR1, RCOR2, RCOR3, RERE, RPL10, RPL15, RPL17,
RPL18, RPL19, RPL21, RPL22, RPL23, RPL23A, RPL24, RPL26, RPL26L1, RPL27, RPL27A, RPL3, RPL31, RPL32, RPL35, RPL38, RPL4, RPL5, RPL6, RPL7, RPL7A, RPL8, RPLP1, RPLP2, RPN1,
RPS10, RPS11, RPS12, RPS13, RPS14, RPS15, RPS15A, RPS17, RPS18, RPS2, RPS23, RPS24, RPS25, RPS26, RPS27, RPS28, RPS29, RPS3, RPS3A, RPS4X, RPS6, RPS7, RPS8, RPS9, RPSA,
RREB1, RRP12, RRS1, RSL1D1, RTCA, RTCB, RTRAF, SAP130, SAP30, SAP30L, SART1, SERBP1, SF3B1, SF3B2, SF3B3, SF3B4, SF3B5, SFPQ, SGPL1, SIN3A, SIN3B, SINHCAF, SLC1A3, SLC25A3, SLC3A2,
SLIRP, SLTM, SND1, SNRNP200, SNRNP70, SNRPA1, SNRPB2, SNRPC, SNRPD1, SNRPD2, SNRPD3, SNRPE, SNU13, SOX15, SRP14, SRP9, SRPRA, SRPRB, SRRM2, SRSF1, SRSF2, SRSF3, SRSF6, SRSF7, STRAP,
SUDS3, SYNCRIP, TAF15, TARDBP, TBL1XR1, TCP1, TECR, TFB2M, THBS1, THRAP3, TJP1, TMEM109, TNRC18, TOP1, TOX4, TRERF1, TRIM28, TRMT112, TRMT6, TRMT61A, TSR1, TUBA4A, TUBB, TXNDC5, U2AF2,
U2SURP, UBA52, UFL1, USP10, USP39, USP7, UTP14A, UTP3, VBP1, VCP, WDR5, XRCC6, XRN2, ZBTB2, ZC3H11A, ZC3H15, ZC3H4, ZC3HAV1, ZCCHC3, ZFP91, ZFR, ZMYM2, ZMYM3, ZMYND8, ZNF217,
ZNF420, ZNF512B, ZNF516, ZNF521, ZNF592, ZNF609, ZNF687, ZNF827

Set: CDK2AP1
cyclin-dependent kinase 2 associated protein 1. The protein encoded by this gene is a cyclin-dependent kinase 2 (CDK2) -associated protein which is thought to negatively regulate CDK2 activity by sequestering monomeric CDK2, and targeting CDK2 for proteolysis. This protein was found to also interact with DNA polymerase alpha/primase and mediate the phosphorylation of the large p180 subunit, which suggests a regulatory role in DNA replication during the S-phase of the cell cycle. This protein also forms a core subunit of the nucleosome remodeling and histone deacetylation (NURD) complex that epigenetically regulates embryonic stem cell differentiation. This gene thus plays a role in both cell-cycle and epigenetic regulation. Alternative splicing results in multiple transcript variants encoding distinct isoforms. [provided by RefSeq, Jul 2012] (NCBI Entrez Gene Database, 8099)
Link: http://www.ncbi.nlm.nih.gov/gene/8099
